Organism: Bos taurus
Source: Gene Ontology annotations
Aspect: molecular function
Evidence codes: IEA electronic annotation; ISS sequence or structural similarity

Genes annotated directly (3):
- HMGB1 (high mobility group box 1): enables, ISS
- HMGB2 (high mobility group box 2): enables, ISS
- SAP30L (SAP30 like): enables, IEA

GO term: non-sequence-specific DNA binding, bending
The activity of binding selectively and non-covalently to DNA in a sequence-independent manner and distorting the original structure of DNA, typically a straight helix, into a bend, or increasing the bend if the original structure was intrinsically bent due to its sequence.
Identifier: GO:0044378
Synonyms: DNA bending involving non-sequence-specific DNA binding
Parent terms: is a DNA binding, bending
